GO term: proteoglycan catabolic process
Species: Canis lupus familiaris
Database: Gene Ontology annotations
Description: The chemical reactions and pathways resulting in the breakdown of proteoglycans, any glycoprotein in which the carbohydrate units are glycosaminoglycans.
Identifier: GO:0030167
Synonyms: proteoglycan breakdown; proteoglycan catabolism; proteoglycan degradation
Parent terms: is a proteoglycan metabolic process; is a glycoprotein catabolic process
Child terms with annotated genes: heparan sulfate proteoglycan catabolic process (8); chondroitin sulfate proteoglycan catabolic process (4); dermatan sulfate proteoglycan catabolic process (3); heparin proteoglycan catabolic process (1); keratan sulfate proteoglycan catabolic process (1)
Aspect: biological process
Evidence codes: IEA electronic annotation

Genes annotated directly (3):
- ADAMTS20 (ADAM metallopeptidase with thrombospondin type 1 motif 20): involved in, IEA
- ADAMTS12 (ADAM metallopeptidase with thrombospondin type 1 motif 12): involved in, IEA
- ADAMTS4 (ADAM metallopeptidase with thrombospondin type 1 motif 4): involved in, IEA

Further genes annotated to more specific terms (13):
- GALNS (galactosamine (N-acetyl)-6-sulfatase)
- GLB1 (galactosidase beta 1)
- GNS (glucosamine (N-acetyl)-6-sulfatase)
- GPC1 (glypican 1)
- GUSB (glucuronidase beta)
- HEXA (hexosaminidase subunit alpha)
- HEXB (hexosaminidase subunit beta)
- HGSNAT (heparan-alpha-glucosaminide N-acetyltransferase)
- HPSE (heparanase)
- HYAL4 (hyaluronidase 4)
- IDUA (alpha-L-iduronidase)
- NAGLU (N-acetyl-alpha-glucosaminidase)
- SGSH (N-sulfoglucosamine sulfohydrolase)
